Organism: Xenopus laevis
Source: Gene Ontology annotations
Aspect: molecular function
Evidence codes: ISS sequence or structural similarity

Genes annotated directly (1):
- slc30a8.L (solute carrier family 30 (zinc transporter), member 8 L homeolog): enables, ISS

GO term: zinc:proton antiporter activity
Enables the transfer of zinc from one side of a membrane to the other according to the reaction: H+(out) + Zn2+(in) = H+(in) + Zn2+(out).
Identifier: GO:0140826
Parent terms: is a zinc ion transmembrane transporter activity; is a metal cation:proton antiporter activity
